Disease: pseudohypoparathyroidism
Species: Mus musculus
Database: Alliance of Genome Resources disease annotations
Description: A metal metabolism disorder that is characterized by end-organ resistance to parathyroid hormone and/or a constellation of symptoms collectively termed Albright’s hereditary osteodystrophy, which include shortening and widening of long bones located in the hand or located in the foot along with short stature, obesity, and rounded face.
Identifier: DOID:4184
Synonyms: PHP
Parent terms: is a calcium metabolism disease; is a metal metabolism disorder; is a Metabolic Bone Diseases
Child terms with annotated genes: pseudohypoparathyroidism type 1C (1); pseudohypoparathyroidism type 1A (2); pseudohypoparathyroidism type 1B (3); pseudopseudohypoparathyroidism (1)
Evidence codes: IEA electronic annotation; TAS traceable author statement

Associated genes (2):
- Gnasas1 (GNAS antisense RNA 1): implicated, TAS (Gnasas1<tm1.1Hju>) PMID:20427744
- Gnas (GNAS complex locus): implicated, TAS (Gnas<tm5.1Lsw>) PMID:26671181 | implicated via orthology, IEA based on GNAS (Hsa)

Further genes annotated to more specific terms (2):
Pthlh, Stx16
